# decreased total fat pad weight

Organism: Rattus norvegicus
Source: Rat Genome Database, Mammalian Phenotype annotations

less than average weight of the fat pads

Genes whose perturbation gives this phenotype (1):
- Pparg (peroxisome proliferator-activated receptor gamma): PMID:27381370

Identifier: MP:0008907
Synonyms: decreased total fat body weight
Parent terms: is a abnormal total fat pad weight
